Organism: Homo sapiens
Source: TFLink, small- and large-scale evidence (part 2 of 5)

Targets, continued:
CTDSP2, CTDSPL, CTDSPL2, CTF1, CTH, CTHRC1, CTIF, CTLA4, CTNNA1, CTNNA2, CTNNA3, CTNNAL1, CTNNB1, CTNNBIP1, CTNNBL1, CTNND1, CTNND2, CTNS, CTPS1, CTPS2, CTR9, CTRB1, CTRB2, CTRC, CTSA,
CTSB, CTSC, CTSD, CTSE, CTSF, CTSG, CTSH, CTSK, CTSL, CTSO, CTSS, CTSV, CTSZ, CTTN, CTTNBP2, CTTNBP2NL, CTU1, CTU2, CTXN1, CTXN2, CUEDC1, CUEDC2, CUL1, CUL2, CUL3,
CUL4A, CUL4B, CUL5, CUL7, CUL9, CUTA, CUTC, CUX1, CUX2, CUZD1, CWC15, CWC22, CWC25, CWC27, CWF19L1, CWF19L2, CWH43, CX3CL1, CX3CR1, CXADR, CXCL1, CXCL11, CXCL12, CXCL14, CXCL16,
CXCL17, CXCL2, CXCL3, CXCL5, CXCL6, CXCL8, CXCR1, CXCR2, CXCR3, CXCR4, CXCR5, CXCR6, CXorf38, CXorf58, CXorf65, CXXC1, CXXC4, CXXC5, CYB561, CYB561A3, CYB561D1, CYB561D2, CYB5A, CYB5B, CYB5D1,
CYB5D2, CYB5R1, CYB5R2, CYB5R3, CYB5R4, CYB5R5, CYBA, CYBC1, CYBRD1, CYC1, CYCS, CYFIP1, CYFIP2, CYGB, CYLD, CYP11A1, CYP17A1, CYP1A1, CYP1B1, CYP20A1, CYP24A1, CYP26A1, CYP26B1, CYP26C1, CYP27B1,
CYP27C1, CYP2E1, CYP2R1, CYP2S1, CYP2U1, CYP2W1, CYP39A1, CYP3A43, CYP3A7, CYP46A1, CYP4B1, CYP4F11, CYP4F12, CYP4F22, CYP4F3, CYP4F8, CYP4V2, CYP51A1, CYP7A1, CYP7B1, CYP8B1, CYREN, CYRIA, CYRIB, CYS1,
CYSLTR2, CYSRT1, CYSTM1, CYTH1, CYTH2, CYTH3, CYTH4, CYTIP, CYTL1, CYYR1, CZIB, D2HGDH, DAAM1, DAAM2, DAB1, DAB2, DAB2IP, DACH1, DACT1, DACT2, DACT3, DAD1, DAG1, DAGLA, DAGLB,
DALRD3, DAND5, DAO, DAP, DAP3, DAPK1, DAPK2, DAPK3, DAPL1, DAPP1, DARS1, DARS2, DAW1, DAXX, DAZAP1, DAZAP2, DAZL, DBF4, DBF4B, DBH, DBI, DBN1, DBNDD1, DBNDD2, DBNL,
DBP, DBR1, DBT, DBX1, DBX2, DCAF1, DCAF10, DCAF11, DCAF12, DCAF13, DCAF15, DCAF16, DCAF17, DCAF4, DCAF5, DCAF6, DCAF7, DCAF8, DCAKD, DCBLD1, DCBLD2, DCDC2, DCDC2B, DCDC2C, DCHS2,
DCK, DCLK1, DCLK2, DCLK3, DCLRE1A, DCLRE1B, DCLRE1C, DCN, DCP1A, DCP1B, DCP2, DCPH1, DCPS, DCST2, DCSTAMP, DCT, DCTD, DCTN1, DCTN2, DCTN3, DCTN4, DCTN5, DCTN6, DCTPP1, DCUN1D1,
DCUN1D2, DCUN1D3, DCUN1D4, DCUN1D5, DCXR, DDA1, DDAH1, DDAH2, DDB1, DDB2, DDC, DDHD1, DDHD2, DDI2, DDIAS, DDIT3, DDIT4, DDN, DDO, DDOST, DDR1, DDR2, DDRGK1, DDX1, DDX10,
DDX11, DDX17, DDX18, DDX19A, DDX19B, DDX20, DDX21, DDX23, DDX24, DDX25, DDX27, DDX28, DDX31, DDX39A, DDX39B, DDX3X, DDX3Y, DDX4, DDX41, DDX42, DDX43, DDX46, DDX47, DDX49, DDX5,
DDX50, DDX51, DDX52, DDX54, DDX55, DDX56, DDX59, DDX6, DDX60, DDX60L, DEAF1, DECR1, DECR2, DEDD, DEDD2, DEF6, DEF8, DEFB124, DEFB127, DEGS1, DEGS2, DEK, DELE1, DELEC1, DEMA1,
DENND10, DENND11, DENND1A, DENND1B, DENND1C, DENND2A, DENND2B, DENND2C, DENND2D, DENND3, DENND4A, DENND4B, DENND4C, DENND5A, DENND5B, DENND6A, DENND6B, DENR, DEPDC1, DEPDC1B, DEPDC4, DEPDC5, DEPDC7, DEPP1, DEPTOR,
DERA, DERL1, DERL2, DERL3, DERPC, DES, DESI1, DESI2, DET1, DEUP1, DEXI, DFFA, DFFB, DGAT1, DGAT2, DGAT2L6, DGCR2, DGCR6L, DGCR8, DGKA, DGKB, DGKD, DGKE, DGKG, DGKH,
DGKI, DGKQ, DGKZ, DGLUCY, DGUOK, DHCR24, DHCR7, DHDDS, DHDH, DHFR, DHFR2, DHH, DHODH, DHPS, DHRS1, DHRS11, DHRS12, DHRS13, DHRS3, DHRS4, DHRS4L2, DHRS7, DHRS7B, DHRS9, DHRSX,
DHTKD1, DHX15, DHX16, DHX29, DHX30, DHX32, DHX33, DHX34, DHX35, DHX36, DHX37, DHX38, DHX40, DHX57, DHX58, DHX8, DHX9, DIABLO, DIAPH1, DIAPH2, DIAPH3, DICER1, DIDO1, DIMT1, DIO1,
DIO2, DIO3, DIP2A, DIP2B, DIP2C, DIP2C-AS1, DIPK1A, DIPK1B, DIPK2A, DIRAS1, DIRAS2, DIRAS3, DIS3, DIS3L, DIS3L2, DISC1, DISP1, DISP2, DISP3, DIXDC1, DKC1, DKFZp434P228, DKK1, DKK2, DKK3,
DKKL1, DLAT, DLC1, DLD, DLEC1, DLEU1, DLEU7, DLG1, DLG2, DLG3, DLG4, DLG5, DLGAP1, DLGAP2, DLGAP3, DLGAP4, DLGAP5, DLL1, DLL3, DLL4, DLST, DLX1, DLX2, DLX3, DLX4,
DLX5, DLX6, DMAC2, DMAC2L, DMAP1, DMBT1, DMBX1, DMC1, DMD, DMGDH, DMKN, DMPK, DMRT1, DMRT2, DMRT3, DMRTA1, DMRTA2, DMRTB1, DMTF1, DMTN, DMWD, DMXL1, DMXL2, DNA2, DNAAF1,
DNAAF10, DNAAF11, DNAAF19, DNAAF2, DNAAF3, DNAAF4, DNAAF5, DNAAF6, DNAAF8, DNAAF9, DNAH10, DNAH10OS, DNAH11, DNAH12, DNAH14, DNAH17, DNAH2, DNAH3, DNAH6, DNAH7, DNAH8, DNAI1, DNAI3, DNAI4, DNAI7,
DNAJA1, DNAJA2, DNAJA3, DNAJA4, DNAJB1, DNAJB11, DNAJB12, DNAJB13, DNAJB14, DNAJB2, DNAJB4, DNAJB5, DNAJB6, DNAJB8, DNAJB9, DNAJC1, DNAJC10, DNAJC11, DNAJC12, DNAJC13, DNAJC14, DNAJC16, DNAJC17, DNAJC18, DNAJC19,
DNAJC2, DNAJC21, DNAJC22, DNAJC24, DNAJC25, DNAJC25-GNG10, DNAJC27, DNAJC28, DNAJC3, DNAJC30, DNAJC4, DNAJC5, DNAJC5B, DNAJC6, DNAJC7, DNAJC8, DNAJC9, DNAL1, DNAL4, DNALI1, DNASE1, DNASE1L1, DNASE1L2, DNASE1L3, DNASE2,
DNER, DNHD1, DNLZ, DNM1, DNM1L, DNM2, DNM3, DNMBP, DNMT1, DNMT3A, DNMT3B, DNPEP, DNPH1, DNTTIP1, DNTTIP2, DOC2A, DOC2B, DOCK1, DOCK10, DOCK11, DOCK2, DOCK3, DOCK4, DOCK5, DOCK6,
DOCK7, DOCK8, DOCK9, DOHH, DOK1, DOK2, DOK3, DOK4, DOK6, DOK7, DOLK, DOLPP1, DONSON, DOP1A, DOP1B, DORIP1, DOT1L, DPAGT1, DPCD, DPEP1, DPEP2, DPEP3, DPF1, DPF2, DPF3,
DPH1, DPH2, DPH3, DPH5, DPH6, DPH7, DPM1, DPM2, DPM3, DPP10, DPP3, DPP4, DPP6, DPP7, DPP8, DPP9, DPT, DPY19L1, DPY19L2, DPY19L3, DPY19L4, DPY30, DPYD, DPYS, DPYSL2,
DPYSL3, DPYSL4, DPYSL5, DQX1, DR1, DRAM1, DRAM2, DRAP1, DRAXIN, DRC1, DRC10, DRC11L, DRC12, DRC2, DRC3, DRC4, DRC5, DRC7, DRC8, DRC9, DRD1, DRD2, DRG1, DRG2, DRGX,
DROSHA, DSC1, DSC2, DSC3, DSCAM, DSCAML1, DSCC1, DSCR4, DSE, DSEL, DSG1, DSG2, DSN1, DSP, DST, DSTN, DSTYK, DTD1, DTD2, DTHD1, DTL, DTNA, DTNB, DTNBP1, DTWD1,
DTWD2, DTX1, DTX3, DTX3L, DTX4, DTYMK, DUOX2, DUOXA2, DUS1L, DUS2, DUS3L, DUS4L, DUSP1, DUSP10, DUSP11, DUSP12, DUSP13B, DUSP14, DUSP15, DUSP16, DUSP18, DUSP19, DUSP2, DUSP21, DUSP22,
DUSP23, DUSP26, DUSP28, DUSP3, DUSP4, DUSP5, DUSP6, DUSP7, DUSP8, DUSP9, DUT, DVL1, DVL2, DVL3, DXO, DYDC1, DYM, DYNAP, DYNC1H1, DYNC1I1, DYNC1I2, DYNC1LI1, DYNC1LI2, DYNC2H1, DYNC2I1,
DYNC2I2, DYNC2LI1, DYNLL1, DYNLL2, DYNLRB1, DYNLRB2, DYNLT1, DYNLT2, DYNLT2B, DYNLT3, DYNLT4, DYNLT5, DYRK1A, DYRK1B, DYRK2, DYRK3, DYRK4, DYSF, DZANK1, DZIP1, DZIP1L, DZIP3, E2F1, E2F2, E2F3,
E2F4, E2F5, E2F6, E2F7, E2F8, E4F1, EAF1, EAF2, EAPP, EARS2, EBAG9, EBF1, EBF2, EBF3, EBF4, EBI3, EBLN2, EBNA1BP2, EBP, EBPL, ECD, ECE1, ECE2, ECEL1, ECH1,
ECHDC1, ECHDC2, ECHDC3, ECHS1, ECI1, ECI2, ECM1, ECPAS, ECRG4, ECSCR, ECSIT, ECT2, ECT2L, EDA2R, EDAR, EDARADD, EDC3, EDC4, EDDM13, EDDM3B, EDEM1, EDEM2, EDEM3, EDF1, EDIL3,
EDN1, EDN2, EDN3, EDNRA, EDRF1, EEA1, EED, EEF1A1, EEF1A2, EEF1AKMT1, EEF1AKMT2, EEF1AKMT3, EEF1AKMT4, EEF1AKMT4-ECE2, EEF1B2, EEF1D, EEF1E1, EEF1E1-BLOC1S5, EEF1G, EEF2, EEF2K, EEF2KMT, EEFSEC, EEIG1, EEIG2,
EEPD1, EFCAB10, EFCAB11, EFCAB12, EFCAB13, EFCAB14, EFCAB5, EFCAB6, EFCAB7, EFCAB8, EFCC1, EFEMP2, EFHB, EFHC1, EFHC2, EFHD1, EFHD2, EFL1, EFNA1, EFNA2, EFNA3, EFNA4, EFNA5, EFNB1, EFNB2,
EFNB3, EFR3A, EFR3B, EFS, EFTUD2, EGF, EGFL7, EGFL8, EGFLAM, EGFR, EGLN1, EGLN2, EGLN3, EGR1, EGR2, EGR3, EGR4, EHBP1, EHBP1L1, EHD1, EHD2, EHD3, EHD4, EHF, EHHADH,
EHMT1, EHMT2, EI24, EID1, EID2, EID2B, EID3, EIF1, EIF1AD, EIF1AX, EIF1AY, EIF1B, EIF2A, EIF2AK1, EIF2AK2, EIF2AK3, EIF2AK4, EIF2B1, EIF2B2, EIF2B3, EIF2B4, EIF2B5, EIF2D, EIF2S1, EIF2S2,
EIF2S3, EIF3A, EIF3B, EIF3D, EIF3E, EIF3F, EIF3G, EIF3H, EIF3I, EIF3J, EIF3K, EIF3L, EIF3M, EIF4A1, EIF4A2, EIF4A3, EIF4B, EIF4E, EIF4E1B, EIF4E2, EIF4E3, EIF4EBP1, EIF4EBP2, EIF4EBP3, EIF4ENIF1,
EIF4G1, EIF4G2, EIF4G3, EIF4H, EIF5, EIF5A, EIF5A2, EIF5B, EIF6, EIPR1, ELAC1, ELAC2, ELANE, ELAPOR1, ELAPOR2, ELAVL1, ELAVL2, ELAVL3, ELAVL4, ELF1, ELF2, ELF3, ELF4, ELFN2, ELK1,
ELK3, ELK4, ELL, ELL2, ELL3, ELMO1, ELMO2, ELMO3, ELMOD1, ELMOD2, ELMOD3, ELN, ELOA, ELOB, ELOC, ELOF1, ELOVL1, ELOVL2, ELOVL3, ELOVL4, ELOVL5, ELOVL6, ELOVL7, ELP1, ELP2,
ELP3, ELP4, ELP5, ELP6, EMB, EMC1, EMC10, EMC2, EMC3, EMC4, EMC6, EMC7, EMC8, EMC9, EMCN, EMD, EME1, EME2, EMG1, EMID1, EMILIN1, EMILIN2, EMILIN3, EML1, EML2,
EML3, EML4, EML5, EML6, EMP1, EMP2, EMP3, EMSY, EMX1, EMX2, EN1, EN2, ENAH, ENC1, ENDOD1, ENDOG, ENDOV, ENGASE, ENHO, ENKD1, ENKUR, ENO1, ENO2, ENO3, ENO4,
ENOPH1, ENOSF1, ENOX1, ENOX2, ENPP1, ENPP2, ENPP3, ENPP4, ENPP5, ENPP7, ENSA, ENTPD2, ENTPD3, ENTPD4, ENTPD5, ENTPD6, ENTPD7, ENTPD8, ENTR1, ENTREP1, ENTREP2, ENTREP3, ENY2, EOGT, EOLA1,
EOLA2, EOMES, EP300, EP400, EP400P1, EPAS1, EPB41, EPB41L1, EPB41L2, EPB41L3, EPB41L4A, EPB41L4B, EPB41L5, EPB42, EPC1, EPC2, EPCAM, EPDR1, EPG5, EPGN, EPHA1, EPHA10, EPHA2, EPHA3, EPHA5,
EPHA6, EPHA7, EPHB1, EPHB2, EPHB3, EPHB4, EPHB6, EPHX1, EPHX2, EPHX3, EPHX4, EPM2A, EPM2AIP1, EPN1, EPN2, EPN3, EPO, EPOP, EPOR, EPPK1, EPRS1, EPS15, EPS15L1, EPS8, EPS8L1,
EPS8L2, EPSTI1, ERAL1, ERAP1, ERAP2, ERAS, ERBB2, ERBB3, ERBB4, ERBIN, ERC1, ERC2, ERCC1, ERCC2, ERCC3, ERCC4, ERCC5, ERCC6, ERCC6L, ERCC6L2, ERCC8, EREG, ERF, ERFE, ERFL,
ERG, ERG28, ERGIC1, ERGIC2, ERGIC3, ERH, ERI1, ERI2, ERI3, ERICH1, ERICH5, ERICH6, ERICH6B, ERLEC1, ERLIN1, ERLIN2, ERLN, ERMAP, ERMARD, ERMN, ERMP1, ERN1, ERN2, ERO1A, ERO1B,
ERP27, ERP29, ERP44, ERRFI1, ERV3-1, ERVFRD-1, ERVK3-1, ERVMER34-1, ESAM, ESCO1, ESCO2, ESD, ESF1, ESM1, ESPL1, ESPN, ESPNL, ESR1, ESR2, ESRP1, ESRP2, ESRRA, ESRRB, ESS2, ESYT1,
ESYT2, ESYT3, ETAA1, ETF1, ETFA, ETFB, ETFBKMT, ETFDH, ETFRF1, ETHE1, ETNK1, ETNK2, ETNPPL, ETS1, ETS2, ETV1, ETV2, ETV3, ETV3L, ETV4, ETV5, ETV6, EVA1A, EVA1B, EVA1C,
EVC, EVC2, EVI2A, EVI2B, EVI5, EVI5L, EVL, EVPL, EVPLL, EVX1, EVX2, EWSR1, EXD1, EXD2, EXD3, EXO1, EXO5, EXOC1, EXOC1L, EXOC2, EXOC3, EXOC3L1, EXOC3L2, EXOC3L4, EXOC4,
EXOC5, EXOC6, EXOC6B, EXOC7, EXOC8, EXOG, EXOSC1, EXOSC10, EXOSC2, EXOSC3, EXOSC4, EXOSC5, EXOSC6, EXOSC7, EXOSC8, EXOSC9, EXPH5, EXT1, EXT2, EXTL1, EXTL2, EXTL3, EYA1, EYA2, EYA3,
EYA4, EYS, EZH1, EZH2, EZR, F10, F11R, F12, F13A1, F2, F2R, F2RL1, F2RL2, F2RL3, F3, F5, F7, F8, FA2H, FAABTP, FAAH, FAAH2, FAAP100, FAAP20, FAAP24,
FABP1, FABP12, FABP3, FABP5, FABP6, FADD, FADS1, FADS2, FADS3, FADS6, FAF1, FAF2, FAH, FAHD1, FAHD2A, FAIM, FAIM2, FAM107A, FAM107B, FAM110A, FAM110B, FAM110C, FAM110D, FAM111A, FAM111B,
FAM114A1, FAM114A2, FAM117A, FAM117B, FAM120A, FAM120AOS, FAM120B, FAM120C, FAM124A, FAM124B, FAM131A, FAM131B, FAM131C, FAM133A, FAM133B, FAM135A, FAM135B, FAM13A, FAM13B, FAM13C, FAM149A, FAM149B1, FAM151B, FAM156A, FAM161A,
FAM161B, FAM162A, FAM162B, FAM163B, FAM167A, FAM168A, FAM168B, FAM169A, FAM170B, FAM171A1, FAM171A2, FAM171B, FAM174A, FAM174B, FAM174C, FAM177A1, FAM177B, FAM178B, FAM181B, FAM182B, FAM184A, FAM184B, FAM185A, FAM186A, FAM187A,
FAM193A, FAM193B, FAM194C, FAM199X, FAM204A, FAM20A, FAM20B, FAM20C, FAM216A, FAM217B, FAM218A, FAM219A, FAM219B, FAM220A, FAM221A, FAM221B, FAM222A, FAM222B, FAM227A, FAM227B, FAM228B, FAM229A, FAM229B, FAM234A, FAM234B,
FAM237A, FAM240A, FAM240B, FAM241A, FAM241B, FAM24B, FAM32A, FAM3A, FAM3B, FAM3C, FAM3D, FAM43A, FAM43B, FAM47E, FAM50A, FAM50B, FAM53A, FAM53B, FAM53C, FAM76A, FAM76B, FAM78A, FAM78B, FAM81A, FAM86C1P,
FAM89A, FAM89B, FAM8A1, FAM90A1, FAM91A1, FAM9B, FAM9C, FAN1, FANCA, FANCB, FANCC, FANCD2, FANCE, FANCG, FANCI, FANCL, FANCM, FANK1, FAP, FAR1, FAR2, FARP1, FARP2, FARS2, FARSA,
FARSB, FAS, FASN, FASTK, FASTKD1, FASTKD2, FASTKD3, FASTKD4, FASTKD5, FAT1, FAT2, FAT4, FATE1, FAU, FAXC, FAXDC2, FBF1, FBH1, FBL, FBLIM1, FBLL1, FBLN1, FBLN2, FBLN5, FBLN7,
FBN1, FBN2, FBN3, FBP1, FBRS, FBRSL1, FBXL12, FBXL13, FBXL14, FBXL15, FBXL16, FBXL17, FBXL18, FBXL19, FBXL2, FBXL20, FBXL22, FBXL3, FBXL4, FBXL5, FBXL6, FBXL7, FBXL8, FBXL9P, FBXO10,
FBXO11, FBXO15, FBXO16, FBXO17, FBXO2, FBXO21, FBXO22, FBXO24, FBXO25, FBXO27, FBXO28, FBXO3, FBXO30, FBXO31, FBXO32, FBXO33, FBXO34, FBXO36, FBXO38, FBXO4, FBXO41, FBXO42, FBXO43, FBXO44, FBXO45,
FBXO46, FBXO47, FBXO48, FBXO5, FBXO6, FBXO7, FBXO8, FBXO9, FBXW11, FBXW2, FBXW4, FBXW5, FBXW7, FBXW8, FBXW9, FCAMR, FCAR, FCER1A, FCER1G, FCER2, FCF1, FCGR1BP, FCGR2A, FCGRT, FCHO1,
FCHO2, FCHSD1, FCHSD2, FCMR, FCRL4, FCRL5, FCRL6, FCRLA, FCRLB, FCSK, FDFT1, FDPS, FDX1, FDX2, FDXACB1, FDXR, FECH, FEM1A, FEM1B, FEM1C, FEN1, FER, FERD3L, FERMT1, FERMT2,
FERMT3, FERRY3, FES, FETUB, FEV, FEZ1, FEZ2, FEZF1, FEZF2, FFAR2, FFAR3, FFAR4, FGA, FGB, FGD2, FGD3, FGD4, FGD5, FGD6, FGF1, FGF10, FGF11, FGF12, FGF13, FGF16,
FGF17, FGF18, FGF19, FGF2, FGF20, FGF21, FGF22, FGF4, FGF5, FGF7, FGF8, FGF9, FGFBP1, FGFBP2, FGFBP3, FGFR1, FGFR1OP2, FGFR2, FGFR3, FGFR4, FGFRL1, FGG, FGGY, FGL1, FGL2,
FGR, FH, FHAD1, FHDC1, FHIP1A, FHIP1B, FHIP2A, FHIP2B, FHIT, FHL1, FHL2, FHL3, FHOD1, FHOD3, FIBCD1, FIBIN, FIBP, FICD, FIG4, FIGLA, FIGN, FIGNL1, FIGNL2, FILIP1, FILIP1L,
FIMP1, FIP1L1, FIRRM, FIS1, FITM2, FIZ1, FJX1, FKBP10, FKBP11, FKBP14, FKBP15, FKBP1A, FKBP1B, FKBP1C, FKBP2, FKBP3, FKBP4, FKBP5, FKBP7, FKBP8, FKBP9, FKBPL, FKRP, FKSG49, FKSG59,
FKSG62, FKTN, FLACC1, FLAD1, FLCN, FLI1, FLII, FLNA, FLNB, FLNC, FLOT1, FLOT2, FLRT1, FLRT2, FLRT3, FLT1, FLT3, FLT3LG, FLT4, FLVCR1, FLVCR2, FLYWCH1, FLYWCH2, FMC1, FMN1,
FMN2, FMNL1, FMNL2, FMNL3, FMO4, FMO5, FMR1, FN1, FN3K, FN3KRP, FNBP1, FNBP1L, FNBP4, FNDC1, FNDC10, FNDC11, FNDC3A, FNDC3B, FNDC4, FNDC5, FNDC8, FNIP1, FNIP2, FNTA, FNTB,
FOCAD, FOLH1, FOLR1, FOLR2, FOLR3, FOS, FOSB, FOSL1, FOSL2, FOXA1, FOXA2, FOXA3, FOXB1, FOXB2, FOXC1, FOXC2, FOXD1, FOXD2, FOXD3, FOXE1, FOXF1, FOXF2, FOXG1, FOXH1, FOXI1,
FOXI2, FOXI3, FOXJ1, FOXJ2, FOXJ3, FOXK1, FOXK2, FOXL1, FOXL2, FOXL2NB, FOXM1, FOXN2, FOXN3, FOXN4, FOXO1, FOXO3, FOXO4, FOXO6, FOXP1, FOXP2, FOXP4, FOXQ1, FOXRED1, FOXRED2, FOXS1,
FPGS, FPGT, FPR1, FPR2, FPR3, FRA10AC1, FRAS1, FRAT1, FRAT2, FREM1, FREM2, FREM3, FREY1, FRG1, FRK, FRMD1, FRMD3, FRMD4A, FRMD4B, FRMD5, FRMD6, FRMD7, FRMD8, FRMPD1, FRMPD2,
FRRS1, FRS2, FRS3, FRY, FRYL, FRZB, FSAF1, FSCN1, FSCN2, FSCN3, FSD1, FSD1L, FSD2, FSIP1, FSIP2, FST, FSTL1, FSTL3, FSTL4, FSTL5, FTCD, FTCDNL1, FTH1, FTL, FTO,
FTSJ1, FTSJ3, FUBP1, FUBP3, FUCA1, FUCA2, FUNDC1, FUNDC2, FUOM, FURIN, FUS, FUT1, FUT3, FUT4, FUT5, FUT6, FUT7, FUT8, FUT9, FUZ, FXN, FXR1, FXR2, FXYD1, FXYD2,
FXYD3, FXYD5, FXYD6, FXYD7, FYB1, FYB2, FYCO1, FYN, FYRD1, FYTTD1, FZD1, FZD10, FZD2, FZD3, FZD4, FZD5, FZD6, FZD7, FZD8, FZD9, FZR1, G0S2, G2E3, G3BP1, G3BP2,
G6PC1, G6PC3, G6PD, GAA, GAB1, GAB2, GAB3, GABARAP, GABARAPL1, GABARAPL2, GABBR1, GABBR2, GABPA, GABPB1, GABPB2, GABRA5, GABRA6, GABRB2, GABRB3, GABRE, GABRP, GABRQ, GABRR2, GAD1, GAD2,
GADD45A, GADD45B, GADD45G, GADD45GIP1, GADL1, GAK, GAL, GAL3ST1, GAL3ST2, GAL3ST4, GALC, GALE, GALK1, GALK2, GALM, GALNS, GALNT1, GALNT10, GALNT11, GALNT12, GALNT13, GALNT14, GALNT15, GALNT16, GALNT17,
GALNT18, GALNT2, GALNT3, GALNT4, GALNT5, GALNT6, GALNT7, GALNTL5, GALNTL6, GALP, GALR2, GALR3, GALT, GAMT, GAN, GANAB, GANC, GAP43, GAPDH, GAPT, GAPVD1, GAR1, GAREM1, GAREM2, GARIN1B,
GARIN2, GARIN3, GARIN5A, GARIN5B, GARNL3, GARRE1, GARS1, GART, GAS1, GAS2, GAS2L1, GAS2L3, GAS6, GAS7, GASK1A, GASK1B, GAST, GATA1, GATA2, GATA3, GATA5, GATA6, GATAD1, GATAD2A, GATAD2B,
GATB, GATC, GATD1, GATD3B, GATM, GBA1, GBA2, GBE1, GBF1, GBGT1, GBP2, GBP3, GBP4, GBP5, GBP6, GBX1, GBX2, GCA, GCAT, GCC1, GCC2, GCDH, GCFC2, GCGR, GCH1,
GCHFR, GCK, GCKR, GCLC, GCLM, GCM2, GCN1, GCNA, GCNT1, GCNT2, GCNT3, GCNT4, GCSAM, GCSAML, GCSH, GDA, GDAP1, GDAP2, GDE1, GDF1, GDF10, GDF11, GDF15, GDF2, GDF5,
GDF5-AS1, GDF6, GDF7, GDF9, GDI1, GDI2, GDNF, GDPD1, GDPD2, GDPD3, GDPD4, GDPD5, GDPGP1, GEM, GEMIN2, GEMIN4, GEMIN5, GEMIN6, GEMIN7, GEMIN8, GEN1, GET1, GET3, GET4, GFAP,
GFER, GFI1, GFI1B, GFM1, GFM2, GFOD1, GFOD2, GFPT1, GFPT2, GFRA1, GFRA2, GFRA3, GFUS, GFY, GGA1, GGA2, GGA3, GGACT, GGCT, GGCX, GGH, GGN, GGNBP2, GGPS1, GGT1,
GGT5, GGT7, GH1, GHDC, GHITM, GHR, GHRHR, GHRL, GID4, GID8, GIGYF1, GIGYF2, GIMAP1, GIMAP1-GIMAP5, GIMAP2, GIMAP4, GIMAP5, GIMAP6, GIMAP8, GIMD1, GIN1, GINM1, GINS1, GINS2, GINS3,
GINS4, GIP, GIPC1, GIPC2, GIPC3, GIT1, GIT2, GJA1, GJA3, GJB1, GJB2, GJB3, GJB6, GJC1, GJC3, GJD3, GJD4, GK, GK5, GKAP1, GLA, GLB1, GLB1L, GLB1L2, GLB1L3,
GLCCI1, GLCE, GLDC, GLE1, GLG1, GLI1, GLI2, GLI3, GLI4, GLIPR1, GLIPR1L1, GLIPR1L2, GLIPR2, GLIS1, GLIS2, GLIS3, GLMN, GLMP, GLO1, GLOD4, GLP1R, GLP2R, GLRA1, GLRA2, GLRA3,
GLRB, GLRX, GLRX2, GLRX3, GLRX5, GLS, GLS2, GLT8D1, GLT8D2, GLTP, GLTPD2, GLUD1, GLUL, GLYATL1, GLYATL2, GLYCTK, GLYR1, GM2A, GMCL1, GMDS, GMEB1, GMEB2, GMFB, GMFG, GMIP,
GML, GMNC, GMNN, GMPPA, GMPPB, GMPR, GMPR2, GMPS, GNA11, GNA12, GNA13, GNA14, GNA15, GNAI1, GNAI2, GNAI3, GNAL, GNAO1, GNAQ, GNAS, GNAT1, GNAT2, GNAZ, GNB1, GNB1L,
GNB2, GNB3, GNB4, GNB5, GNE, GNG10, GNG11, GNG12, GNG13, GNG14, GNG2, GNG3, GNG4, GNG5, GNG7, GNG8, GNGT2, GNL1, GNL2, GNL3, GNL3L, GNLY, GNMT, GNPAT, GNPDA1,
GNPDA2, GNPNAT1, GNPTAB, GNPTG, GNS, GOLGA1, GOLGA2, GOLGA3, GOLGA4, GOLGA5, GOLGA7, GOLGA7B, GOLGA8A, GOLGA8B, GOLGB1, GOLIM4, GOLM1, GOLM2, GOLPH3, GOLPH3L, GOLT1A, GOLT1B, GON4L, GON7, GOPC,
GORAB, GORASP1, GORASP2, GOSR1, GOSR2, GOT1, GOT1L1, GOT2, GP1BA, GP1BB, GP6, GP9, GPA33, GPAA1, GPALPP1, GPAM, GPANK1, GPAT3, GPAT4, GPATCH1, GPATCH11, GPATCH2, GPATCH2L, GPATCH3, GPATCH4,
GPATCH8, GPBAR1, GPBP1, GPBP1L1, GPC1, GPC2, GPC3, GPC4, GPC5, GPC6, GPCPD1, GPD1, GPD1L, GPD2, GPER1, GPHA2, GPHN, GPHRA, GPHRB, GPI, GPKOW, GPLD1, GPM6B, GPN1, GPN2,
GPN3, GPNMB, GPR107, GPR108, GPR12, GPR132, GPR135, GPR137, GPR137B, GPR137C, GPR141, GPR143, GPR146, GPR148, GPR153, GPR155, GPR156, GPR157, GPR158, GPR160, GPR161, GPR162, GPR17, GPR171, GPR174,
GPR176, GPR18, GPR180, GPR183, GPR19, GPR20, GPR21, GPR27, GPR3, GPR31, GPR35, GPR37, GPR37L1, GPR39, GPR4, GPR45, GPR55, GPR6, GPR62, GPR63, GPR68, GPR78, GPR83, GPR84, GPR85,
GPR87, GPRASP3, GPRC5A, GPRC5B, GPRC5C, GPRIN1, GPRIN2, GPRIN3, GPS1, GPS2, GPSM1, GPSM2, GPSM3, GPT, GPT2, GPX1, GPX2, GPX3, GPX4, GPX5, GPX7, GPX8, GRAMD1A, GRAMD1B, GRAMD1C,
GRAMD2A, GRAMD2B, GRAMD4, GRAP2, GRB10, GRB14, GRB2, GRB7, GREB1, GREB1L, GREM1, GREM2, GREP1, GRHL1, GRHL2, GRHL3, GRHPR, GRIA1, GRIA2, GRID1, GRID2, GRIFIN, GRIK4, GRIK5, GRIN1,
GRIN2A, GRIN2B, GRIN2C, GRIN2D, GRIN3A, GRIN3B, GRINA, GRIP1, GRIPAP1, GRK1, GRK2, GRK3, GRK4, GRK5, GRK6, GRK7, GRM2, GRM4, GRM5, GRM8, GRN, GRPEL1, GRPEL2, GRSF1, GRTP1,
GRWD1, GRXCR2, GSAP, GSC, GSDMA, GSDMB, GSDMC, GSDMD, GSDME, GSE1, GSG1L, GSK3A, GSK3B, GSKIP, GSN, GSPT1, GSPT2, GSR, GSS, GSTA1, GSTA4, GSTA5, GSTCD, GSTK1, GSTM2,
GSTM3, GSTM4, GSTO1, GSTO2, GSTP1, GSTZ1, GSX1, GSX2, GTF2A1, GTF2A2, GTF2B, GTF2E1, GTF2E2, GTF2F1, GTF2F2, GTF2H1, GTF2H2C, GTF2H3, GTF2H4, GTF2H5, GTF2I, GTF2IRD1, GTF3A, GTF3C1, GTF3C2,
GTF3C3, GTF3C4, GTF3C5, GTF3C6, GTPBP1, GTPBP10, GTPBP2, GTPBP3, GTPBP4, GTPBP6, GTPBP8, GTSE1, GTSF1, GTSF1L, GUCA2A, GUCD1, GUCY1A1, GUCY1A2, GUCY1B1, GUCY2D, GUF1, GUK1, GULP1, GUSB, GVQW3,
GXYLT1, GXYLT2, GYG1, GYPA, GYPB, GYPC, GYPE, GYS1, GZF1, GZMA, GZMM, H1-0, H1-1, H1-10, H1-2, H1-3, H1-4, H1-5, H2AC11, H2AC12, H2AC14, H2AC18, H2AC20, H2AC21, H2AC25,
H2AC4, H2AC6, H2AC7, H2AJ, H2AX, H2AZ1, H2AZ2, H2BC11, H2BC12, H2BC13, H2BC14, H2BC15, H2BC17, H2BC18, H2BC21, H2BC26, H2BC3, H2BC4, H2BC5, H2BC9, H2BK1, H3-3A, H3C1, H3C15, H4C1,
H6PD, HAAO, HABP2, HABP4, HACD1, HACD2, HACD3, HACD4, HACE1, HACL1, HACL2, HADH, HADHA, HADHB, HAGH, HAGHL, HAL, HAMP, HAND1, HAND2, HAP1, HAPLN1, HAPLN2, HAPLN3, HAPSTR1,
HARBI1, HARS1, HARS2, HAS1, HAS2, HAS3, HASPIN, HAT1, HAUS1, HAUS2, HAUS3, HAUS4, HAUS5, HAUS6, HAUS7, HAUS8, HAVCR1, HAVCR2, HAX1, HBD, HBEGF, HBM, HBP1, HBQ1, HBS1L,
HCAR1, HCCS, HCFC1, HCFC1R1, HCFC2, HCK, HCLS1, HCN1, HCN2, HCN3, HCRTR1, HCST, HDAC1, HDAC10, HDAC11, HDAC2, HDAC3, HDAC4, HDAC5, HDAC6, HDAC7, HDAC8, HDAC9, HDDC2, HDDC3,
HDGF, HDGFL2, HDGFL3, HDHD2, HDHD3, HDHD5, HDIP1, HDLBP, HDX, HEATR1, HEATR3, HEATR4, HEATR5A, HEATR5B, HEATR6, HEBP1, HEBP2, HECA, HECTD1, HECTD2, HECTD3, HECTD4, HECW1, HECW2, HEG1,
HELB, HELLS, HELQ, HELT, HELZ, HELZ2, HEMGN, HEMK1, HEMK2, HENMT1, HEPACAM2, HEPH, HERC1, HERC2, HERC3, HERC4, HERC5, HERC6, HERPUD1, HERPUD2, HES1, HES2, HES3, HES4, HES5,
HES6, HES7, HESX1, HEXA, HEXB, HEXD, HEXIM1, HEXIM2, HEY1, HEY2, HEYL, HFE, HFM1, HGD, HGF, HGFAC, HGH1, HGS, HGSNAT, HHAT, HHATL, HHEX, HHIP, HHIPL1, HHIPL2,
HHLA1, HHLA2, HIBADH, HIBCH, HIC1, HID1, HIF1A, HIF1AN, HIF3A, HIGD1A, HIGD2A, HIGD2B, HIKESHI, HILPDA, HINFP, HINT1, HINT2, HINT3, HIP1, HIP1R, HIPK1, HIPK2, HIPK3, HIPK4, HIRA,
HIRIP3, HIVEP1, HIVEP2, HIVEP3, HJURP, HJV, HK1, HK2, HK3, HLA-A, HLA-B, HLA-C, HLA-DMA, HLA-DMB, HLA-DOA, HLA-DPA1, HLA-DPB1, HLA-DQA1, HLA-DRA, HLA-DRB1, HLA-DRB5, HLA-F, HLCS, HLF, HLTF,
HLX, HM13, HMBOX1, HMBS, HMCES, HMCN1, HMCN2, HMG20A, HMG20B, HMGA1, HMGA2, HMGB1, HMGB2, HMGB3, HMGCL, HMGCLL1, HMGCR, HMGCS1, HMGN1, HMGN2, HMGN3, HMGN4, HMGN5, HMGXB3, HMGXB4,
HMMR, HMOX1, HMOX2, HMSD, HMX2, HMX3, HNF1A, HNF1B, HNF4A, HNF4G, HNRNPA0, HNRNPA1, HNRNPA2B1, HNRNPA3, HNRNPAB, HNRNPC, HNRNPD, HNRNPDL, HNRNPF, HNRNPH1, HNRNPH2, HNRNPH3, HNRNPK, HNRNPL, HNRNPLL,
HNRNPM, HNRNPR, HNRNPU, HNRNPUL1, HNRNPUL2, HNRNPUL2-BSCL2, HOATZ, HOGA1, HOMER1, HOMER2, HOMER3, HOMEZ, HOOK1, HOOK2, HOOK3, HOPX, HOXA1, HOXA10, HOXA11, HOXA13, HOXA2, HOXA3, HOXA4, HOXA5, HOXA6,
HOXA7, HOXA9, HOXB1, HOXB13, HOXB2, HOXB3, HOXB4, HOXB5, HOXB6, HOXB7, HOXB8, HOXB9, HOXC10, HOXC12, HOXC13, HOXC4, HOXC5, HOXC6, HOXC8, HOXC9, HOXD1, HOXD10, HOXD11, HOXD12, HOXD13,
HOXD3, HOXD4, HOXD8, HOXD9, HP, HP1BP3, HPCA, HPCAL1, HPCAL4, HPD, HPDL, HPF1, HPGD, HPN, HPR, HPRT1, HPS1, HPS3, HPS4, HPS5, HPS6, HPSE, HPX, HR, HRAS,
HRCT1, HRH1, HRH2, HRH3, HRK, HROB, HS1BP3, HS2ST1, HS3ST1, HS3ST3A1, HS3ST3B1, HS3ST5, HS3ST6, HS6ST1, HS6ST3, HSBP1, HSBP1L1, HSCB, HSD11B1, HSD11B1L, HSD11B2, HSD17B1, HSD17B10, HSD17B11, HSD17B12,
HSD17B14, HSD17B2, HSD17B3, HSD17B4, HSD17B6, HSD17B7, HSD17B8, HSD3B7, HSDL1, HSDL2, HSF1, HSF2, HSF2BP, HSF4, HSF5, HSH2D, HSP90AA1, HSP90AB1, HSP90B1, HSPA12A, HSPA12B, HSPA13, HSPA14, HSPA1A, HSPA1B,
HSPA1L, HSPA2, HSPA4, HSPA4L, HSPA5, HSPA6, HSPA8, HSPA9, HSPB1, HSPB2, HSPB2-C11orf52, HSPB3, HSPB6, HSPB7, HSPB8, HSPB9, HSPBAP1, HSPBP1, HSPD1, HSPE1, HSPE1-MOB4, HSPG2, HSPH1, HTATIP2, HTATSF1,
HTD2, HTR1A, HTR1B, HTR1D, HTR1E, HTR2B, HTR2C, HTR5A, HTR6, HTR7, HTRA1, HTRA2, HTRA3, HTT, HUNK, HUS1, HUWE1, HVCN1, HYAL1, HYAL2, HYAL3, HYCC1, HYCC2, HYI, HYKK,
HYLS1, HYOU1, HYPK, IAH1, IARS1, IARS2, IBA57, IBTK, ICA1, ICA1L, ICAM1, ICAM2, ICAM3, ICAM4, ICAM5, ICE1, ICE2, ICMT, ID1, ID2, ID3, ID4, IDE, IDH1, IDH2,
IDH3A, IDH3B, IDH3G, IDI1, IDNK, IDO1, IDO2, IDS, IDUA, IER2, IER3, IER3IP1, IER5, IER5L, IFFO1, IFFO2, IFI16, IFI27L1, IFI27L2, IFI30, IFI35, IFI44, IFI44L, IFI6, IFIH1,
IFIT1, IFIT2, IFIT3, IFIT5, IFITM1, IFITM10, IFITM2, IFITM3, IFITM5, IFNA2, IFNAR1, IFNAR2, IFNB1, IFNGR1, IFNGR2, IFNLR1, IFRD1, IFRD2, IFT122, IFT140, IFT172, IFT20, IFT22, IFT25, IFT27,
IFT38, IFT43, IFT46, IFT52, IFT54, IFT56, IFT57, IFT70A, IFT70B, IFT74, IFT80, IFT81, IFT88, IFTAP, IGBP1, IGDCC3, IGDCC4, IGF1, IGF1R, IGF2, IGF2BP1, IGF2BP2, IGF2BP3, IGF2R, IGFALS,
IGFBP1, IGFBP2, IGFBP3, IGFBP4, IGFBP5, IGFBP6, IGFBP7, IGFBPL1, IGFL4, IGFLR1, IGFN1, IGHA1, IGHA2, IGHD1-1, IGHD5-12, IGHD5OR15-5A, IGHD6-13, IGHJ1, IGHJ2, IGHJ3, IGHM, IGHMBP2, IGHV1-18, IGHV1-24, IGHV1-46,
IGHV3-13, IGHV3-35, IGHV3-48, IGHV3-74, IGHV4-34, IGHV4-39, IGHV7-81, IGIP, IGKC, IGKV1D-42, IGKV1OR2-108, IGKV2-30, IGKV2D-30, IGKV4-1, IGKV6D-41, IGLC3, IGLJ3, IGLJ5, IGLJ6, IGLL1, IGLV1-40, IGLV1-44, IGLV1-47, IGLV1-51, IGLV10-54,
IGLV11-55, IGLV3-10, IGLV3-16, IGLV3-21, IGLV3-22, IGLV3-25, IGLV3-9, IGLV4-60, IGLV4-69, IGLV5-45, IGLV6-57, IGLV7-43, IGLV7-46, IGLV8-61, IGSF1, IGSF11, IGSF22, IGSF23, IGSF3, IGSF6, IGSF8, IGSF9, IGSF9B, IHH, IHO1,
IK, IKBIP, IKBKB, IKBKE, IKBKG, IKZF1, IKZF2, IKZF3, IKZF4, IKZF5, IL10, IL10RA, IL10RB, IL11, IL11RA, IL12A, IL12B, IL12RB1, IL12RB2, IL13, IL13RA1, IL15, IL15RA, IL16, IL17B,
IL17C, IL17D, IL17RA, IL17RB, IL17RC, IL17RD, IL17RE, IL17REL, IL18, IL18BP, IL18R1, IL18RAP, IL19, IL1A, IL1B, IL1R1, IL1R2, IL1RAP, IL1RAPL2, IL1RN, IL2, IL20, IL20RA, IL20RB, IL21R,
IL23A, IL23R, IL24, IL27, IL27RA, IL2RB, IL2RG, IL31RA, IL32, IL33R, IL34, IL3RA, IL40, IL4I1, IL4R, IL5, IL5RA, IL6, IL6R, IL6ST, IL7, IL7R, IL9R, ILDR1, ILDR2,
ILF2, ILF3, ILK, ILKAP, ILRUN, IMMP1L, IMMP2L, IMMT, IMP3, IMP4, IMPA1, IMPA2, IMPACT, IMPDH1, IMPDH2, IMPG1, INA, INAFM1, INAFM2, INAVA, INCA1, INCENP, INF2, ING1, ING2,
ING3, ING4, ING5, INHA, INHBA, INHBB, INHBE, INIP, INKA1, INKA2, INO80, INO80B, INO80B-WBP1, INO80C, INO80D, INO80E, INPP1, INPP4A, INPP4B, INPP5A, INPP5B, INPP5D, INPP5E, INPP5F, INPP5K,
INPPL1, INSC, INSIG1, INSIG2, INSL3, INSL4, INSL6, INSM1, INSM2, INSR, INSRR, INSYN1, INSYN2A, INSYN2B, INTS1, INTS10, INTS11, INTS12, INTS13, INTS14, INTS15, INTS2, INTS3, INTS4, INTS5

Transcription factor: TCF12 (transcription factor 12)
